Cell type: Neuts, Brain
Species: Mus musculus
Database: singleCellBase
Papers: Single-Cell RNA Sequencing Reveals the Diversity of the Immunological Landscape following Central Nervous System Infection by a Murine Coronavirus
Tissue: Brain

Markers, PMID 32999036 (4):
Camp, Ly6g, S100a8, S100a9
